Organism: Homo sapiens
Source: ChEA3 tissue library, urinary
Content: genes co-expressed with the factor in samples of this tissue

Co-expressed genes (300):
SPSB3 ZDHHC1 PIGQ HIP1R SPPL2B PPP6R2 RING1 TCEA2 TSC2 MYO15B HEXD SLC22A17 ARHGEF17 CTDSP1 NPEPL1 ZNF76 SGSM3 ZNF467 CRTC1 ULK1 LTBP3 AP2A2 UBXN6 CASKIN2 LRCH4
PALM HDAC5 NHERF2 NOXA1 DAB2IP PIP5K1C SH2B1 OBSL1 ZNF513 PPP1R12C SEMA6C ROGDI RHOT2 VPS37D CRIP2 ATG4B IFT140 INPPL1 TMEM94 SLC39A13 DENND6B SNRNP70 LDB1 RXRB TAF1C
RFNG MIB2 ZBTB22 KAT5 SELENOO KLC4 RAB40C CLCN7 TAF6L USF2 RABEP2 MBD6 USP20 LZTR1 OTUD5 PACS2 RARA ACTR1B ARVCF PTOV1 PHF1 TSPOAP1 MAN2C1 YJU2B ZC3H7B
EXD3 CDK9 ZNF358 SDR39U1 KANK3 CTSF OSBPL5 RAB11B ABCA2 MOB2 ZNF837 RUSF1 ZNF362 RHPN1 KLHL22 CUEDC1 LMF1 NISCH APBB1 TMEM175 GLIS2 EBF4 UBALD1 SHC2 BTBD2
EVI5L ZFTRAF1 ZER1 CROCC FKBP8 TBKBP1 ENKD1 ZFPM1 PLA2G6 ABTB1 AC255361.1 PNPLA7 TNS2 FAM234A HOXB6 TMEM259 HOXD9 WBP1 HMG20B MGRN1 PLD3 CACNA1H DGCR2 APBB3 NOP53
ARAF KNDC1 NDUFV1 TSPAN9 ABHD17A ACAP3 BCAM CLSTN3 TRIM8 WDR13 ELFN1 CDIPT D2HGDH ARL8A RP5-1187M17.10 GTPBP6 INTS15 AC009336.19 TMEM8B LAMB2 CTBP1 FHIP2B SLC25A29 IL17RC SLC38A10
CPAMD8 SIX5 BRAT1 TTYH3 MAMDC4 CTIF CHKB CRELD1 MAP1LC3A AKAP8L CCDC154 SIN3B ADAMTS13 GIGYF1 COL18A1 HPS1 SDF4 FOXO4 SCNN1D PAX2 PCIF1 FAM193B PTMS ATN1 GAA
GNG7 ZDHHC8 TOM1 DRC4 PTDSS2 DMPK PCED1A RTL8C CAPN10 SIRT3 ZNF775 NUDT16L1 LRRC24 PCSK4 MED25 HDAC7 HOXD3 HOXD4 FIZ1 SLC25A6 MAFK CCDC92 TECPR1 FBRSL1 TBC1D9B
CCS GPR108 PRR5 USP19 EVL ANO8 HDAC11 CALCOCO1 TPGS1 HSPA12B GAK LMF2 EVA1B CCDC106 PER1 TLE5 C8orf82 GALNT18 SORBS3 CHRD VPS28 SLC2A4RG SSBP4 HDAC6 CCDC61
ERF MED16 LRPAP1 ABCD1 RP11-40A7.2 MAP2K7 KIF12 RAB11FIP3 TBC1D17 GNA11 HDAC10 ANKRD24 SMO ZNF446 SHANK3 DNAJC4 PGAP3 KB-1269D1.8 GET4 TSNARE1 BAHCC1 ATP6V0C SH3GLB2 PBXIP1 NINL
TAOK2 ADAMTS10 MAPK8IP3 WDR6 PSKH1 LLGL2 NATD1 ZSCAN18 TRIR ZBTB46 B4GALNT3 TMEM204 ZNF618 EXOC3L2 MLLT6 TNFSF12 HACL2 TYK2 CSNK1G2 BRF1 CLASRP SMAD7 NAPA VEGFB EFEMP2
CYP2D6 PTP4A3 NUCB1 DMTN ZNF517 ULK3 FZR1 ANTKMT HOXC10 AHDC1 NHLRC4 TSC22D4 NCKAP5L ZNF580 FCGRT MLLT1 MAP3K3 RTL5 RERE PFKL ASPSCR1 PRR35 SAMD11 JUND CACFD1

Transcription factor: MXD4 (MAX dimerization protein 4)
